GO0005523 tropomyosin binding
Mus musculus, miEAA, miRWalk GO mature

microRNAs (13):
mmu-miR-136-5p, mmu-miR-26a-5p, mmu-miR-324-3p, mmu-miR-145a-5p, mmu-miR-17-5p, mmu-miR-223-3p, mmu-miR-19b-3p, mmu-miR-7b-5p, mmu-miR-124-3p, mmu-miR-340-5p, mmu-miR-34b-5p, mmu-miR-425-5p, mmu-miR-149-5p
